Gene list: PMC7363941-mmc8.xlsx-hTSC Vs tdhTSC Up In hTSC-Unnamed 0
Species: Homo sapiens
Database: Enrichr library Rummagene signatures
Study: PMC7363941
Set type: gene sets mined from supplementary tables of open-access papers
Resource: https://rummagene.com/

Labelled up (156):
PHACTR1, SLCO2A1, ANGPTL4, FOXD4L3, CDSN, IFITM3, LY6H, FOXD4L6, NTRK2, MMP15, ADAM23, MMP11, PTGER3, DDC, TNNI3, IFI27L1, C3, SLC6A20, GPAT2, HOXB13, MAGEB6B, GPR37L1, THEM5, IL21R, HPCAL4,
KCNQ1, LBX1, SPN, MAGEA9B, FCRL5, HCAR2, RIMKLA, COX8C, IL10RA, MAGEA10, HKDC1, NTSR1, CLEC2L, MAGEB6, TRPM2, LIPC, TUBA3C, LBP, FOXD4L1, HEY1, CDH19, COX7B2, AQP11, UNC13A, MAGEA9,
ADAM12, COL5A3, SLC1A6, ZFAT, TRPM5, SH2D2A, CFAP92, RHBDL2, FGD5, CERS3, ZSCAN10, UTS2, NDRG1, CCRL2, IFI27L2, SMN1, GJB4, KCNJ15, DDX60, UNC79, CCDC3, HOMER2, MORC1, LDHAL6A, C3AR1,
IGFBP3, CA9, SP9, HCAR3, PEG3, PASD1, DEGS2, HOXA13, HAS3, LDHAL6B, CXCR4, CCR2, IFITM2, RTN4RL1, PRSS41, LRRC15, GPRC5C, MAGEA8, PTHLH, SLC14A1, IFI27, NPR1, PAX4, KRT71, CRCT1,
XIRP2, FOXD4L4, OAS2, SPNS2, MAGEA11, SLITRK1, GNG2, HEPHL1, GNA15, CD70, CNTNAP4, ACVRL1, TM4SF19, NALF1, SMOC2, DKKL1, FOXD4, ASXL3, PRSS21, ANGPT4, SVOP, MAGEA4, FOXD4L5, SLC26A1, OR52N2,
BCAN, MAGEC2, HPD, FABP7, SMN2, TUBA3D, TMEM151B, MAGEA3, BMP6, LEP, CALHM3, LHX5, ZNF729, APOD, CHP2, PENK, COL15A1, FCRL3, GTSF1, MAGEA6, CALN1, UNC13C, SDR42E1, GLP2R, CALHM6,
LRRC4B, CSF1R, EMX1, CPNE4, ZPLD1, FSTL3
